developmental and epileptic encephalopathy 25
Xenopus laevis, Alliance of Genome Resources disease annotations

A developmental and epileptic encephalopathy characterized by onset in early infancy of refractory seizures, global developmental delay with intellectual disability, persistent neurologic symptoms, and dental anomalies that has material basis in homozygous or compound heterozygous mutation in the SLC13A5 gene on chromosome 17p13.

Identifier: DOID:0080453
Synonyms: DEE25; developmental and epileptic encephalopathy 25 with amelogenesis imperfecta; early infantile epileptic encephalopathy 25; early infantile epileptic encephalopathy 25 with amelogenesis imperfecta; EIEE25; SLC13A5 citrate transporter disorder
Parent terms: is a early infantile epileptic encephalopathy; is a autosomal recessive disease; is a developmental and epileptic encephalopathy
Evidence codes: IEA electronic annotation

Associated genes (2):
- slc13a5.S (solute carrier family 13 member 5 S homeolog): implicated via orthology, IEA based on SLC13A5 (Hsa)
- slc13a5.L (solute carrier family 13 member 5 L homeolog): implicated via orthology, IEA based on SLC13A5 (Hsa)
